SFRP1 (Homo sapiens): relations recorded in MSigDB transcription factor motif sets

SFRP1 has its expression controlled by GATA1; GATA6; GTF2A1; GTF2A2; MTF1; PAX4; PCBP1; POU2F1; SOX9; TCF3; VSX1; ZEB1.